regulation of macrophage migration (GO:1905521)
Homo sapiens, miEAA, GO Annotations indirect mature

microRNAs (23):
hsa-miR-6126, hsa-miR-190a-3p, hsa-miR-3152-3p, hsa-miR-1260b, hsa-miR-6864-5p, hsa-miR-769-3p, hsa-miR-5702, hsa-miR-6504-3p, hsa-miR-101-3p, hsa-miR-8080, hsa-miR-582-5p, hsa-miR-605-3p, hsa-miR-552-3p, hsa-miR-8070, hsa-miR-423-5p, hsa-miR-4789-5p, hsa-miR-155-5p, hsa-miR-6768-5p, hsa-miR-1265, hsa-miR-4672, hsa-let-7b-5p, hsa-miR-4493, hsa-miR-3937
